Organism: Rattus norvegicus
Source: Gene Ontology annotations
Aspect: molecular function
Evidence codes: IBA biological aspect of ancestor; IEA electronic annotation; ISO sequence orthology

Genes annotated directly (3):
- Mrap2: enables, IBA; IEA; ISO
- Pomc (proopiomelanocortin): enables, ISO
- Mrap: enables, IBA; ISO

GO term: type 5 melanocortin receptor binding
Binding to a type 5 melanocortin receptor.
Identifier: GO:0031783
Parent terms: is a melanocortin receptor binding
